# PD230374

Organism: Homo sapiens
Source: Probes & Drugs

Targets (4):
- ALDH1A1 (aldehyde dehydrogenase 1 family member A1): biochemical pActivity 4.6
- TSHR (thyroid stimulating hormone receptor): biochemical pActivity 4.6
- GLA (galactosidase alpha): biochemical pActivity 5.05
- MAPK10 (mitogen-activated protein kinase 10): biochemical pActivity 5.69
